Organism: Gallus gallus
Source: Gene Ontology annotations
Aspect: biological process
Further genes annotated only to more specific terms: 386
Evidence codes: IEA electronic annotation

Genes annotated directly: involved in, IEA (8):
ITCH, HACD3, SPRED1, NCOR1, CTNND1, FLCN, SPRED2, WFS1

GO term: negative regulation of intracellular signal transduction
Any process that stops, prevents or reduces the frequency, rate or extent of intracellular signal transduction.
Identifier: GO:1902532
Synonyms: down regulation of intracellular signal transduction; down regulation of intracellular signaling chain; down-regulation of intracellular signal transduction; down-regulation of intracellular signaling chain; downregulation of intracellular signal transduction; downregulation of intracellular signaling chain
Parent terms: is a negative regulation of signal transduction; is a regulation of intracellular signal transduction
Regulates: negatively regulates intracellular signal transduction
Child terms with annotated genes: negative regulation of TOR signaling (43); negative regulation of intracellular steroid hormone receptor signaling pathway (19); negative regulation of hippo signaling (22); negative regulation of peroxisome proliferator activated receptor signaling pathway (3); negative regulation of cytoplasmic pattern recognition receptor signaling pathway (42); negative regulation of canonical NF-kappaB signal transduction (47); negative regulation of MAPK cascade (67); negative regulation of retinoic acid receptor signaling pathway (2); negative regulation of calcium-mediated signaling (9); negative regulation of small GTPase mediated signal transduction (43); negative regulation of phosphatidylinositol 3-kinase/protein kinase B signal transduction (30); negative regulation of SMAD protein signal transduction (8); negative regulation of stress-activated protein kinase signaling cascade (3); negative regulation of protein kinase C signaling (1); negative regulation of nitric oxide-cGMP mediated signal transduction (2); negative regulation of cAMP/PKA signal transduction (20); negative regulation of phospholipase C/protein kinase C signal transduction (1); negative regulation of endoplasmic reticulum unfolded protein response (9); negative regulation of non-canonical NF-kappaB signal transduction (17); negative regulation of signal transduction by p53 class mediator (21); negative regulation of cell cycle checkpoint (2); negative regulation of hypoxia-inducible factor-1alpha signaling pathway (1); negative regulation of SREBP signaling pathway (2); negative regulation of intrinsic apoptotic signaling pathway (48)
